Organism: Homo sapiens
Source: ChEA3 tissue library, other lower GI
Content: genes co-expressed with the factor in samples of this tissue

Co-expressed genes (300):
MED15P5, NIF3L1, RP11-170N16.2, DPH6, PPIL1, EGFEM1P, RFC4, EEF1B2P8, ALG8, RAD51B, ZSCAN9, BTF3L4, LARS1, KNSTRN, ZRANB3, XRN2, ZNF239, RP11-413E6.11, TAMM41, MRPS22, ACTL6A, WNK3, AF186192.5, POC5, CDIN1,
POLE2, ZNF132, KIF2A, RP11-792A8.1, DYNC2H1, RWDD2B, ZDHHC15, PNPLA4, GPR19, MLH1, FAM227B, ZMAT4, NOL11, ZC3HAV1L, GNL3, OR2B6, HUS1, TSEN2, ELP4, KHDC1, TRAM1L1, PHF14, SPATA7, AASS, RPUSD4,
ZIM2, SPDL1, TYW1, RPGRIP1L, MEIS1, NIPSNAP2, RP11-106D4.3, CSTF3, PPHLN1, C4orf46, MED17, ZNF577, DPM1, UTP20, ZNF485, TRIM4, CDC6, KBTBD6, C2orf42, PIGC, DZIP1L, ZNF542P, KCNA4, RP11-775B15.3, HOMER1,
EXOSC3, KHDC1P1, ZNF391, TTC27, MLH3, CPLANE1, THAP12P1, HNRNPR, AL365181.1, EPHA6, ARL14EP, MED28, B3GAT1, PTPN13, CLK3P2, ZNF678, RNLS, MAPK10, GSTA5, CTD-3222D19.2, TMEM67, NDUFAF6, HNRNPA1P25, EIF3M, TTC8,
ZNF573, FZD3, ZNF568, TDP1, TRIT1, BBS9, MED21, DUSP12, ZSCAN23, FEM1AP4, TPT1P12, NAA25, PAXIP1, USP37, DPH5, SRP68P1, RP11-722G7.1, LDAH, SAAL1, TMEM230, COA1, CCNB1IP1, SMIM30, GRM7, COMMD10,
MOXD1, SRP54, RP11-22B10.3, ANKAR, RP4-706A16.3, HACD3, KRT40, EEF1A1P30, MPHOSPH9, PRIM1, BEND6, ATPSCKMT, WDCP, FIGNL1, COPS4, CNKSR2, RP11-797J4.1, PPFIA2, RPL17P49, GPRASP2, PHTF1, CSE1L, KIAA0825, PXYLP1, KLHL1,
PCM1, ZNF559-ZNF177, DELEC1, IFNL1, TEX10, DUSP11, NEK4, NOAZFP, MIX23P1, SERPINA10, HSPA8P4, EFHC1, RP11-341D18.5, AC000367.1, RPS6KL1, ZNF202, HSF2, SOX5, NLGN1, XRCC2, POTEC, RP11-153M7.1, ZC2HC1A, WDR41, ZNF670-ZNF695,
STK24P1, STAG3L4, ZNF519, SMG8, PPM1L, CSMD3, CEP290, INHBC, WDR3, CCDC169, AC094019.4, KCNV1, PRDM5, RFTN2, UBBP2, ZNF551, CABCOCO1, CSRNP3, ZNF365, LINC02898, POLR3F, CEP97, PTCHD3, TAF9B, RP11-749H20.3,
RP11-123C21.3, IQCF3, PIAS2, DIMT1, CEP57L1, SLF1, TMEM39A, SENP1, HACE1, ZNF484, TPI1P1, ZNF287, HNRNPA1P56, CTTNBP2, SPATA31G1, C3orf49, CENPI, TMEM218, NIPSNAP3A, TCF12, ZNF585A, LRFN5, TBCK, RNF150, HEATR1,
IMPG2, RFC5, SWT1, TOGARAM1, ZBED11, FAM151B, PCID2, SEC14L5, PIK3C3, SHPRH, POLR3C, FNTA, ZNF37A, INTS4, MYO16, GPHA2, FAM111B, DCAF13, GLRX3, PGBD2, ZNF260, BCAS3, AQR, MTCYBP14, MSH2,
HDAC8, ASB4, INTU, SUPT20H, MEGF11, YARS2, TECRL, TBC1D19, UTP6, CH17-125A10.1, ZNF507, CDCA8, ORC5, POFUT3, CENPP, CDC5L, RPS4XP5, RP11-424C20.2, RP11-536C10.3, RP11-1H15.1, TEX35, RBL1, RPL17P3, FER, TP53BP1,
LRRC34, ZNF717, EIF2S1, ZNF627, ARL13B, RP11-342L8.2, AL023806.1, NSL1, CPSF3, MAD2L1, GRIK1, PHACTR3, QTRT2, RP11-95I19.2, STARD3NL, GMPS, UNC80, TXNRD3, PCDHB19P, TRBV5-1, VWDE, SLC39A10, NXNL2, PRCP, UGGT2

Transcription factor: ZNF473 (zinc finger protein 473)
